Gene list: egg yolk
Species: Homo sapiens
Database: Harmonizome dataset TISSUES Text-mining Tissue Protein Expression Evidence Scores
Description: The yellow spheroidal mass of stored food that forms the inner portion of the egg of a bird or reptile and is surrounded by the white. (BRENDA Tissue and Enzyme Source Ontology, BTO_0000371)
Set type: tissue
Association: protein-tissue associations from automated text-mining of biomedical literature
Measurement: association by text-mining

Genes (175):
CSNK2B TES CSN1S1 ALB PLA2G1B APOA1 APOB HSPA9 VCL LPA LCAT MRC1 CAT LYZ KCNK2 CTSC OVCH2 RNF24 TSPO APOE SOD2 HMGCR EXT2 GUCY1A2 GUCY1B2
GYPE APOA2 EXT1 GPX5 PLA2G2A GPX4 SLC25A19 ALPL APOC3 TMLHE GPX1 PHOSPHO2 ALPG ALPP FMO3 FCRLB TBATA DGKI CTSD HHLA1 CUTA TF CD79A GUCY2F UAP1
LALBA BEST1 LPL PCTP PTBP3 BCAS2 PNLIP FBLIM1 APOA4 MGAM PKN2 DNAJC16 ZMYM2 ENGASE CCK FAT3 ALDH9A1 CHRFAM7A CLPS GUCY1A1 STX1A APOC1 COG2 ESR1 DGKB
DGKE SEC14L2 MTO1 GUCY1B1 RNASEH2A SERPINA4 ACP3 NHLH2 STX2 PRTN3 LMBRD1 SFTPB EIF5 GOT2 FTSJ1 APOC2 DHCR7 MTCH2 MTTP IFITM2 DNAH8 DMBX1 INS HACD3 HTN1
FAM3B TRIP12 ST8SIA2 NOL3 SUMF2 GOT1 SLC5A11 LYPLA1 G6PC3 MAGEE1 SRPX2 MAN1A1 NASP STAB2 NPR2 CYP7A1 FUCA1 GZMH CYB5A LGALS7 CCKAR PFAS HSPG2 HMGA2 HNF4A
SERPINA5 PSMA7 PKD2L1 HMGA1 LECT2 GSX2 LIPA COL11A1 MSH6 STX1B CFAP74 MRPL49 AACS EXO1 TRO SACK1D AP1AR ACR ITPA TRIM37 BPI GGT2P LUM NBPF1 ALLC
DHRS2 SCN2A OTC PPT1 STATH BTD GAST SNRNP40 TTR HDLBP ROM1 AANAT CHIA SHB IGHV3-30 PLXNA1 FUT6 FRY IGF2R FUT2 RGMB FUS SOAT1 F2R CBLIF
